Organism: Homo sapiens
Source: Rat Genome Database Pathway Ontology annotations
Evidence codes: EXP inferred from experiment; ISO sequence orthology; TAS traceable author statement

Genes annotated directly (28):
- ACAA2 (acetyl-CoA acyltransferase 2): EXP from SMPDB; ISO PMID:11879205
- ACSM4 (acyl-CoA synthetase medium chain family member 4): TAS PMID:17762044
- ACSS1 (acyl-CoA synthetase short chain family member 1): TAS PMID:17762044
- HADHB (hydroxyacyl-CoA dehydrogenase trifunctional multienzyme complex subunit beta): EXP from SMPDB; TAS PMID:10816122
- ACADL (acyl-CoA dehydrogenase long chain): EXP from SMPDB; TAS PMID:14728676; ISO PMID:3968063
- ACADS (acyl-CoA dehydrogenase short chain): EXP from SMPDB; TAS PMID:14728676; ISO PMID:3968063
- ACSM2A (acyl-CoA synthetase medium chain family member 2A): TAS PMID:17762044
- ACSS2 (acyl-CoA synthetase short chain family member 2): TAS PMID:17762044
- ACSL3 (acyl-CoA synthetase long chain family member 3): TAS PMID:17762044
- ACSM2B (acyl-CoA synthetase medium chain family member 2B): TAS PMID:17762044
- ECHS1 (enoyl-CoA hydratase, short chain 1): EXP from SMPDB; ISO PMID:12379132
- HADH (hydroxyacyl-CoA dehydrogenase): EXP from SMPDB; ISO PMID:17491019
- ACSL6 (acyl-CoA synthetase long chain family member 6): TAS PMID:17762044
- ACSL1 (acyl-CoA synthetase long chain family member 1): EXP from SMPDB; TAS PMID:17762044
- ACSM3 (acyl-CoA synthetase medium chain family member 3): TAS PMID:17762044
- HADHA (hydroxyacyl-CoA dehydrogenase trifunctional multienzyme complex subunit alpha): EXP from SMPDB; TAS PMID:10816122
- CPT2 (carnitine palmitoyltransferase 2): EXP from SMPDB; TAS PMID:19430727
- CPT1A (carnitine palmitoyltransferase 1A): EXP from SMPDB; TAS PMID:19430727
- ETFDH (electron transfer flavoprotein dehydrogenase): TAS PMID:14728676
- ACADM (acyl-CoA dehydrogenase medium chain): EXP from SMPDB; TAS PMID:14728676; ISO PMID:3968063
- ACADVL (acyl-CoA dehydrogenase very long chain): TAS PMID:14728676; ISO PMID:15850553
- ACSL5 (acyl-CoA synthetase long chain family member 5): TAS PMID:17762044
- ACAD9 (acyl-CoA dehydrogenase family member 9): TAS PMID:14728676
- SLC25A20 (solute carrier family 25 member 20): EXP from SMPDB; TAS PMID:19430727
- ACSL4 (acyl-CoA synthetase long chain family member 4): TAS PMID:17762044
- ETFA (electron transfer flavoprotein subunit alpha): TAS PMID:14728676
- ETFB (electron transfer flavoprotein subunit beta): TAS PMID:14728676
- CPT1B (carnitine palmitoyltransferase 1B): TAS PMID:19430727

Genes annotated directly: EXP from SMPDB (11):
ACSM1, ACSS3, HSD17B10, PEX11G, ACAT1, CRAT, CROT, ABCD1, PEX13, PEX14, ABCD2

Pathway: fatty acid beta degradation pathway
Fatty acid degradation via beta oxidation, the most common fatty acid degradation pathway, occurs in four reactions resulting in the formation of acetyl-CoA and a fatty acyl-CoA two carbon shorter than the one that began the cycle. Acetyl-CoA can undergo further oxidation via the Krebs cycle or can be converted to ketone bodies.
Identifier: PW:0000738
Parent terms: is a fatty acid degradation pathway
